Organism: Rattus norvegicus
Source: PANTHER Pathway, Enrichment Map gene sets
Note: members projected from human orthologs

Genes (25):
- Map3k4 (mitogen activated protein kinase kinase kinase 4)
- Mapk14 (mitogen activated protein kinase 14)
- Mapk11 (mitogen-activated protein kinase 11)
- Mknk2 (MAPK interacting serine/threonine kinase 2)
- Map3k7 (mitogen activated protein kinase kinase kinase 7)
- Map2k4 (mitogen activated protein kinase kinase 4)
- Hspb1 (heat shock protein family B (small) member 1)
- Mef2d (myocyte enhancer factor 2D)
- Mapkapk2 (MAPK activated protein kinase 2)
- Mapkapk3 (MAPK activated protein kinase 3)
- Eif4e (eukaryotic translation initiation factor 4E)
- Traf6 (TNF receptor associated factor 6)
- Mapk13 (mitogen activated protein kinase 13)
- Mef2c (myocyte enhancer factor 2C)
- Mapk12 (mitogen-activated protein kinase 12)
- Tab2 (TGF-beta activated kinase 1/MAP3K7 binding protein 2)
- Atf1 (activating transcription factor 1)
- Eef2k (eukaryotic elongation factor-2 kinase)
- Rps6ka5 (ribosomal protein S6 kinase A5)
- Elk1 (ETS transcription factor ELK1)
- Map3k10 (mitogen activated protein kinase kinase kinase 10)
- Mknk1 (MAPK interacting serine/threonine kinase 1)
- Srf (serum response factor)
- Map2k6 (mitogen-activated protein kinase kinase 6)
- Il1r1 (interleukin 1 receptor type 1)

Pathway: p38 MAPK pathway
Identifier: P05918
